Organism: Mus musculus
Source: miEAA, miRTarBase mature

microRNAs (18):
mmu-miR-20b-5p, mmu-miR-466k, mmu-miR-20a-5p, mmu-miR-106b-5p, mmu-miR-669f-3p, mmu-miR-381-3p, mmu-miR-466l-5p, mmu-miR-93-5p, mmu-miR-3969, mmu-miR-466d-5p, mmu-miR-1264-3p, mmu-miR-466i-5p, mmu-miR-539-3p, mmu-miR-5126, mmu-miR-5101, mmu-miR-106a-5p, mmu-miR-1897-5p, mmu-miR-17-5p

microRNA set: Nedd4l
